Organism: Bos taurus
Source: Gene Ontology annotations
Aspect: molecular function
Evidence codes: IBA biological aspect of ancestor; IEA electronic annotation; ISS sequence or structural similarity

Genes annotated directly (5):
- CHRM5 (cholinergic receptor muscarinic 5): enables, IEA; IBA
- CHRM3 (cholinergic receptor muscarinic 3): enables, IEA
- CHRM4 (cholinergic receptor muscarinic 4): enables, IEA
- CHRM2 (cholinergic receptor muscarinic 2): enables, IEA; ISS; IBA
- CHRM1 (cholinergic receptor muscarinic 1): enables, IEA; IBA

GO term: G protein-coupled acetylcholine receptor activity
Combining with acetylcholine and transmitting the signal across the membrane by activating an associated G-protein; promotes the exchange of GDP for GTP on the alpha subunit of a heterotrimeric G-protein complex.
Identifier: GO:0016907
Synonyms: acetylcholine receptor activity, G-protein coupled; G protein coupled acetylcholine receptor activity; G-protein coupled acetylcholine receptor activity; metabotropic acetylcholine receptor activity; muscarinic acetylcholine receptor activity
Parent terms: is a G protein-coupled amine receptor activity; is a acetylcholine receptor activity; is a G protein-coupled neurotransmitter receptor activity
